abnormal retrosplenial granular cortex morphology
Mus musculus, Mouse Genome Informatics, Mammalian Phenotype annotations of single-gene genotypes

any structural anomaly of the subregion consisting of two divisions of the retrosplenial cotex, retrosplenial granular cortex A(Rga) and retrosplenial granular cortex B (Rgb), which receive dense projections from the hippocampal formation

Identifier: MP:0012451
Parent terms: is a abnormal retrosplenial region morphology
Child terms with annotated genes: increased retrosplenial granular cortex size (1)

Genes whose perturbation gives this phenotype (2):
- Chd7 (chromodomain helicase DNA binding protein 7): Chd7<Whi>/Chd7<+> PMID:36232804; Chd7<tm2a(EUCOMM)Wtsi>/Chd7<+> PMID:36232804
- Magee2 (MAGE family member E2): Magee2<em1(IMPC)Wtsi>/Y PMID:34464968
